skeletal muscle tissue development
Xenopus tropicalis, Gene Ontology annotations

The developmental sequence of events leading to the formation of adult skeletal muscle tissue. The main events are: the fusion of myoblasts to form myotubes that increase in size by further fusion to them of myoblasts, the formation of myofibrils within their cytoplasm and the establishment of functional neuromuscular junctions with motor neurons. At this stage they can be regarded as mature muscle fibers.

Identifier: GO:0007519
Parent terms: is a striated muscle tissue development; part of skeletal muscle organ development
Child terms with annotated genes: branchiomeric skeletal muscle development (1); skeletal muscle cell differentiation (6); skeletal muscle fiber development (4)
Aspect: biological process
Evidence codes: IBA biological aspect of ancestor; ISS sequence or structural similarity

Genes annotated directly (1):
- popdc1 (popeye domain cAMP effector 1): acts upstream of or within, ISS

Genes annotated directly: involved in, IBA (8):
dmd.3 foxp2 msc mstn mstn.2 myl11 popdc2 popdc3

Further genes annotated to more specific terms (10):
actn1, klhl40, megf10, myf5, myf6, myod1, myog, myorg, selenon, tcf21
